UTP biosynthetic process
Escherichia coli K-12, Gene Ontology annotations

The chemical reactions and pathways resulting in the formation of UTP, uridine (5'-)triphosphate.

Identifier: GO:0006228
Synonyms: UTP anabolism; UTP biosynthesis; UTP formation; UTP synthesis
Parent terms: is a nucleoside triphosphate biosynthetic process; is a pyrimidine ribonucleoside triphosphate biosynthetic process; is a pyrimidine ribonucleotide biosynthetic process; is a UTP metabolic process
Aspect: biological process
Evidence codes: IEA electronic annotation

Genes annotated directly (1):
- ndk (nucleoside diphosphate kinase): involved in, IEA
